# BHLHE40 (basic helix-loop-helix family member e40)

Organism: Homo sapiens
Source: ChEA3 tissue library, upper GI
Content: genes co-expressed with the factor in samples of this tissue

Co-expressed genes (300):
KRT13 KLK13 S100A14 SBSN IL1RN MUC21 KLK11 CRNN TGM3 EPS8L1 KRT4 TRIM29 CLCA4 SPRR1A KRT16P3 SPRR3 MPZL2 SPRR2A IL36A GNA15 RHCG IL20RB FUT3 ERO1A SERPINB1
CSTA CYSRT1 NIBAN2 CRYBG2 GJB6 MAL DIO2 RHOV TMPRSS11E DUOXA1 LYPD3 GJB5 PPL DUSP5 TMPRSS11D TACSTD2 GRHL3 MXD1 NCCRP1 MAB21L4 S100A9 IVL PRSS22 A2ML1 EPHA2
S100A16 ANXA1 PRSS27 KLK8 SPRR1B TGM1 ECM1 ENDOU SFN GJB2 LYNX1 OTOP3 KLK7 PLEKHM1 EPS8L2 FABP5P7 PGLYRP3 AQP3 TPRG1 SCNN1B SPRR2D SDC1 SERPINB13 CA12 EMP1
NHERF1 ADH7 NLRX1 KRT16P1 LY6D PADI1 EVPL PTK6 LAD1 KLK12 CNFN SACK1G ADGRF4 GPNMB ANXA8L1 NECTIN4 GLTP S100A8 PKP1 RIPK4 KRT78 TMPRSS11A CSTB SPRR2E PAX9
RAPGEFL1 RASSF5 DSG3 CRYBG1 SPINK5 DUOX1 DSP ALS2CL GRHL1 FAM3D KRT6A KRT33A PDZK1IP1 IL1R2 HOPX DSC2 CRCT1 KRT15 ATG9B RAET1L SULT2B1 IL36R PI3 CYP4F35P DHCR24
TTC22 TMPRSS11B TMEM184A GABRP RAB25 SDR16C5 SERPINB3 ALOX12 PGD ZBTB7B IL36RN GBP6 S100A2 UPP1 CDKN2B SPNS2 TMEM79 PERP VSIG10L MUC20P1 SCEL EHF SEMA3F ZNF750 GALNT14
PRDM1 XG SCNN1A ME1 CYP4F29P GIPC1 MINK1 SQOR CD207 ARK2N CLCA2 TTC9 PROM2 CERS3 PKP3 TFAP2A SEMA4B BDKRB2 JUP CEACAM7 IRF6 IGKV1-17 KRT6B DSC3 PLD2
SLC6A1 CLTB CES2 ALOX15B GM2A GRB7 ABTB3 DGKA UGT1A7 NDRG2 BCAP31P2 PLA2G3 GPR15 CTSD SPTBN5 ATP13A4 VAV3 SLURP1 EPHA1 ESRP2 TENT5B FGFBP1 LIPM SUSD4 RP11-1094M14.8
MYOZ1 DSG1 KLK10 SPTBN2 SLC39A2 SBNO2 NECTIN1 FUT6 CEACAM1 ARHGEF5 DAPL1 MAP3K6 LNX1 GRN TBC1D2 RNF225 KRT32 FABP5 ARHGAP27 CIMAP2 PLEKHA7 SPRR2B CKMT1B PLCH2 ZNF185
GPT2 ABLIM1 FAM157A SDCBP2 DBNL C6orf132 KLK5 THBD LMO7 ITPKC CKMT1A GABRE IGKV6D-21 FBXW10B ALDH3A1 HIF1A SPINT1 ARAP2 SPRR2C RP11-598D12.4 EPGN CAPN14 LGALS7B TTLL12 BICD2
DOCK9 RP11-927P21.4 ALDH3B2 TWF1 SH3RF2 RNASE7 RP11-81M19.3 CD82 TGFA SACK1C OGFRL1 HLA-E SERPINB5 EPHX3 TMEM154 AIF1L EVPLL CYP4B1 SLC35C1 IPPK FABP12 ITGB7 IKZF2 RP11-96C23.12 CH17-262H11.1
FMO2 RP11-757O6.6 GPR15LG CASP1P2 CPA4 MPZL3 RP1-20N18.4 ELL2 CEACAM6 STN1 HMGCS1 CD1A OAS1 KCTD11 PNLIPRP3 RP11-488L18.4 USP6NL RPL23AP42 MBD2 PLEKHN1 IL22RA1 IFFO2 ARHGEF4 RARG TMEM40
